# GNAS-AS1 (GNAS antisense RNA 1)

Organism: Homo sapiens
Source: LncTarD

Positively regulated targets (1):
- NECAB3 (N-terminal EF-hand calcium binding protein 3): Non-small cell lung cancer, ceRNA(miR-4319), cell migration(+);cell invasion(+);cancer progression(+); PMID 31267263
